# exoribonuclease complex

Organism: Macaca mulatta
Source: Gene Ontology annotations
Aspect: cellular component
Evidence codes: IEA electronic annotation

A protein complex which is capable of exoribonuclease activity.

Genes annotated directly: part of, IEA (6):
EXOSC4, EXOSC5, EXOSC7, EXOSC8, EXOSC9, PNPT1

Further genes annotated to more specific terms (19):
A0A1D5Q151 A0A1D5RGU8 A0A5F7ZBM1 C1D CARHSP1 DIS3 DIS3L EXOSC1 EXOSC10 EXOSC2 EXOSC3 LAS1L MPHOSPH6 MTREX NVL PAN2 PAN3 SUPV3L1 WDR74

Identifier: GO:1905354
Parent terms: is a catalytic complex
Child terms with annotated genes: exosome (RNase complex) (20); PAN complex (2); mitochondrial degradosome (2); Las1 complex (1)
